# Nr1h3::Rxra

Organism: Mus musculus (genes given as human orthologs)
Source: Harmonizome dataset JASPAR Predicted Mouse Transcription Factor Targets 2025
Set type: transcription factor
Association: target gene-transcription factor associations predicted using known transcription factor binding site motifs
Measurement: association by computational motif search

Genes (2500):
SYCP3 PRAMEF7 VN1R5 MSANTD5 SPIN2B MRGPRX1 ZNF34 OR4C15 PRL KLK1 DEFA6 FAM9B KRTAP4-5 ALYREF ZNF429 EIF1AY LILRB5 CD209 OR5P2 GZMB LOC107987479 MAGEA10 SSX4B SERPINA3 OR5B3
SERPINB9 HSD3B1 OR4A16 OR8K3 OR2AG2 SPOP TRIM5 SENP2 CD300LF ZNF845 RNASE3 OAS1 SLC38A1 PRSS2 CD55 CSTA SPATA31F1 HAVCR1 KRTAP4-3 DFFB DEFB105B VN1R4 OR10H2 H4C15 UGT1A7
CYP3A5 CLDN34 SLC22A9 C8G SULT2A1 CWC22 SSBP4 SHISAL2B ZNF775 ZNF233 OR4C16 OR8G5 ENTPD4 SLFN12L OR14A2 MOGAT1 CALML5 TCL1B BCL2A1 USH1C APOL3 BCL3 MRPL40 SOAT2 CIMIP2C
CLEC4M TMPRSS6 SLC23A1 TCEAL6 MX1 OR5H15 OR2T5 DDX59-AS1 CYP4F2 LEFTY1 SORBS3 OR10A3 OBP2B CHIA NLRP4 CDSN DPEP2 RDH16 OR4X2 DESI2 GBP6 MAGEB6 ARPC1B DNAJB7 TAS2R14
ORAI1 PHF11 IL11RA GPR35 TAC4 IL9R NDUFS8 ASTL MALL SCNN1B COLEC11 CXADR TCF20 CYP4F8 IL23A CHCHD10 GALNT18 LRRC37A2 LMBR1 LGALSL TEX26 XDH ATG16L2 OR14C36 KCNH8
NNT IRF7 BCAM COX5A CYP4F22 OR5AN1 DSC3 PCDHB5 PRIMA1 MPO SRXN1 DCAF12L2 UROC1 FOLH1 PPP5C NMUR1 TEX44 H2BC13 SERPINA1 SLCO1A2 GSDMC ORC5 ARHGAP29 CLEC4C CES1
SCN10A ARF6 FPR2 COPS4 KCNK3 NADSYN1 CYP2A7 PCNX4 CBR1 HCN2 EIF3J CES2 GSDMA AKR1B10 OR4B1 CLCN4 ZNF724 OR5K4 CDC5L KRT6C SLC6A3 AMT S100A9 DSG1 RHBDF2
WDR49 TRIM43B UNC93A RPLP1 PHF1 OR52E6 BLCAP CCBE1 OR4D2 PDK2 SLC16A11 DUSP13B OAS3 CCL23 PLIN3 ORM2 ACADVL HEYL INHBE PTCD3 ENTPD2 DYDC1 OR7G1 CLPTM1L NLRP1
CELF2 SP140 FLVCR2 IFITM10 VWA3A ST3GAL4 CAPN8 LPAR3 EPRS1 SUN3 PLA2G12B GIGYF1 NRTN KIAA0319 NDUFA2 RCOR3 DNAAF3 MPLKIP IFNG KIAA1671 IFT88 SEMG2 HNRNPK SLC30A6 LOC112694756
ZBTB14 OR4K15 ACP5 SOS1 SLCO1B1 OR51F1 OXCT2 GAPDH ATXN2 TMEM25 SLC41A1 PAQR7 DNMT3B CREB3L4 CCM2 TNNI3 CLCNKA OR56B2 CIDEC ALPP UBA7 RIPOR3 ZNF839 MMP1 OR10G2
CCDC81 REEP5 ALDH1L1 CYP20A1 DEF8 SCAMP3 PARD3 STIM1 RAP1GAP PAGR1 AMIGO3 PMEPA1 OSCAR ATP6V1C2 ANKMY1 RNF7 P2RX1 FXYD3 NR0B2 MUC4 AMH KCNA3 KCNT2 STX17 ISOC2
OR5D3 THOC6 TAF15 CCL19 GRN MS4A6A APLP2 USH2A GPR21 TJP3 IFNA7 DGLUCY SERPINB6 MMP2 SFXN5 PNMA6F AOC1 SLC9A7 GAL3ST3 H1-7 SLC6A19 SMIM44 FAM90A19 PPP6R3 UQCRQ
UBE2L5 GSPT1 CLCA1 KIRREL1 DYNLT1 NTN4 GSTM1 NR5A1 SBK1 PDZD2 LACTB2 LCK CDX4 MINAR2 FABP12 CADPS2 FAHD2A SIGIRR MPP3 GARIN1A RRAGC TTC27 KRTAP10-11 NLRP3 SLC40A1
MAPK15 IGFLR1 CD53 CEBPE PCP2 GRHL2 COX7A1 ATP4B EPSTI1 GALNTL6 ATP6V1G2 ACTR1B WDR1 CARD9 PGLYRP3 SH3GL1 SMG6 SRR DNASE1L3 ENG MOCOS CATSPERE OR5AL1 OR10AG1 OAF
MYBPHL TMEM14C SLC38A7 SNAI1 ASB18 THPO NAT8 HEATR9 ERCC5 XRCC2 HOOK2 IDI2 OR51V1 GATA6 EGR2 AADACL4 CCDC136 HGH1 RNF225 CD5 LY6L ANXA3 SLC26A1 FAM110A ASMT
VDAC2 FBXW12 KRTAP13-3 SIPA1L2 SLC19A1 TAAR8 CLCA4 SCNN1A CD180 GSAP LRRC2 MAGIX HBQ1 GID4 SCRG1 UCHL5 RO60 LRIG3 THEMIS2 PNMA8C COL11A2 SERPINB12 EMC10 GARIN5A CYP1B1
OGFR CATSPER3 DLEU7 SLC16A7 SLC22A14 WNT8B TAF2 RASSF10 TGFBR3L TRAPPC12 TAS2R39 ITM2C IER3 MYO15A MLYCD ZDHHC18 QRFP SPAG9 POLR1A CYP24A1 DCSTAMP FANK1 ATF4 ACSL6 SPACA1
TCF3 DERL1 TBC1D25 GKN1 C1S TJP2 TMED6 CCL8 AMBN ANKDD1B UQCR10 FTMT OR5T3 NUDT6 AFG2A AOPEP OR4C45 CHEK2 ABI3 OR52N2 CELA3A NOL6 SCGB1C2 RAX UCHL3
NIBAN3 HEMK1 TIMM10B ARFIP2 MRAP2 VCPKMT OR1J4 CCDC28A CRX OR10V1 ATP5MC3 CLTA ABCB9 KLRG1 SRPK2 CIAO1 CLEC5A OR2AK2 CPA4 OR5M3 MSH2 CPNE4 GCN1 CFAP410 HEPHL1
RASL10B ETFBKMT NRP1 BAIAP2L2 NIPAL3 STPG1 TEKT4 TPSB2 INTS5 ACSBG1 CYTH1 APOBEC2 NRBP1 EMC6 TAX1BP3 CEACAM21 RAB20 MS4A15 TRIP12 NAPSA COPB1 ITIH5 TCP11X1 RASSF3 FRAS1
PLPPR3 ASPG PPP4C TGIF2 APOBEC3H PKMYT1 PRDX5 OXSM PTRH2 PHB1 SLC13A2 CLXN ABHD15 STARD10 ACVR1C DNALI1 BRWD3 TMT1A ATG4B OR51D1 KCNJ16 FTCD OXA1L SYCE2 SYCP2
REG1B SPNS1 RIPPLY3 UBE2F ZBP1 NGEF CHIC1 OR10AD1 PGF LCE5A SPMIP10 SERPINF1 TMEM37 DIDO1 DHX32 KIR2DL4 TNIP2 MFN1 VKORC1 PIK3R2 PHKA1 NUDT16 AZIN2 C4BPA OR51Q1
RASL12 SHLD1 GLIPR1L1 FBXL22 HIRA PPT2 BCL2L2 GDAP1L1 NDUFV2 FAM162B PPP4R3C ADPRHL1 SLC4A5 REG4 GPD1 AGTRAP ACKR4 DAO CHST9 MAPK8IP1 COPS3 PPTC7 DPP3 ABCA2 MIDN
CNTN5 NRSN2 SMIM40 MARK1 ITGA11 PCDHA4 ANXA2 FAM193A SYNE3 RAD9B VPS29 LETMD1 SLC22A13 PBX2 PDLIM4 KLHDC7A MACF1 GPR162 APLNR GDF9 UQCC3 IMMP2L SAXO1 INSR AIFM2
LIPN EDDM3B OR6B3 ADSS1 GAPDHS TMEM45B OR2A1 ESRRA NOAZFP GSTP1 LARP7 PCDHB16 LHX4 B3GNT7 LIFR SLC7A9 TMEM114 ST6GALNAC1 BBS10 ASAH1 SPINK4 PGK1 HCFC1R1 CASC3 PRR23B
FBF1 TAPBPL NUP133 WASHC3 SH2D3C OR2W3 GPC1 BLK DSPP CYBA RIBC2 GFRAL SMC1B AEBP1 NKAIN4 TBPL2 TMED7 OR1I1 SLC25A18 REPS1 HGD CYREN SELENOW EFCAB12 NDUFB6
NADK CACNA2D4 TREML4 ETFA C1QTNF12 PVR FAM89A PTBP1 H3Y2 NRL GLB1L3 EEF1B2 NDUFS1 MYO10 RNASEH1 CCL27 HMCN2 SMIM47 THBD EED SLC24A4 INKA2 PRMT3 AKAIN1 H2AB2
CAMK4 GTSF1 ARL13A SLC25A12 RLN3 CLEC3B CGREF1 SGO2 SLC22A3 RRP1B SLC4A10 TEX47 FAM3B MRPL47 CSHL1 FICD CCDC69 RPH3AL FCGRT SLC38A3 DUOX1 CC2D2A ARHGAP36 SLC12A3 COLEC12
NDUFB8 FKBP10 UXT FUNDC2 TNFRSF10D GPR33 TMEM160 PCDHB3 HIGD1C EFNA2 HASPIN BBS12 NAGS MTA1 CYFIP2 TEAD2 CDH15 STT3A FBXL13 ARMC10 DUSP12 MYO1E MPHOSPH9 EGR3 GML
THRSP RNF14 SP8 DHCR7 BICC1 SLTM YPEL1 WDR83OS TBCEL MUC6 RIMBP2 GTSE1 SNRPA1 BECN1 TIMMDC1 DOK7 SPTBN5 PIK3C3 TAS2R10 MOSPD3 TNFSF13B PDE8A DGKG DRG2 MOB2
CWC25 CACNB3 BPIFB1 CXCL3 SDR9C7 NEIL1 SHPK MCM3 ALDH1A1 MTCH2 UBE2L6 RPP40 DNAL4 FBXO43 MRGPRE SAMD10 DEFB4B SLCO6A1 KLHL18 CSNK1D HEBP2 MRPS34 SARS2 COL6A6 GP2
TINAGL1 CTAG1B SHB ACSL5 KRT33A MARVELD2 PPY HSBP1 TSHR NECAP2 CSGALNACT1 CEP128 MGRN1 MIURF B3GAT2 COL20A1 EDAR VPS13C AGER PKP2 RORC CPSF4L SERPINB1 TAS2R38 FAM236B
HOMER3 NR2E3 CYP2U1 CBFA2T3 PXDC1 PROKR2 RTL1 ADORA1 OR7G2 OR7A17 LOC124905743 TGIF1 CNMD CTNS ACSM5 POTEA VWA5B1 ARHGAP19 ADAM12 SEC22A FNDC1 ABO GHITM KRT5 ACSM2B
NUP54 MPZ EIF3K SLC25A11 ADGRG6 CSF2RB VPS13B PDCD11 ATP5MK TRPM1 ADGRG7 MTIF2 CCDC97 NMRAL1 PTGER1 DUOXA1 RIN1 CATSPERT ADRB3 EMX1 RABEP2 BRD2 ABCA5 EIF3F OR56A4
TEX46 VSIG8 MBD4 RHOH LIX1 ADAT3 SCN9A DOCK9 TMEM52 GPAM CEND1 AHCY MMP15 DHDDS CCDC191 OR2H1 TRMT61A CEBPA SIGLEC9 SPATA31H1 RASA2 ENTHD1 IRGM SOX7 LMNB2
SLC18A1 LLGL1 USP18 RNF44 SLC2A6 CDH17 TNPO3 CFAP96 ASRGL1 CCKBR TP53BP1 MBTPS1 IQCC PMPCB PRKAA2 TGOLN2 TMA7 PRRT2 PGM2 ACD ZSCAN2 VSTM5 SUMO2 OR2W1 OR8B8
B3GNT6 MYO1H VPS72 THG1L TANK OR52R1 SEPSECS COBL DNASE2 SDR16C5 DPM3 PPP1R2B LZTS1 CPNE8 FAM76A CABCOCO1 TMCO4 MRPS16 TMEM117 DNASE1L2 GGA1 MAP1LC3A MED10 ZNF7 ACTL9
SLC26A6 TASP1 LRRD1 SLC49A3 MATN3 MCCC1 MRPS18A VPS51 COLGALT1 EPS8L2 CRYBB3 AFAP1L1 KRTAP5-2 OR7E24 TAS1R3 S100A13 S100A1 TEX35 KNDC1 DYNC1I1 SPACA4 RNF25 TTC12 HCCS OR52A5
DCT STX2 KCNJ11 BZW2 DCUN1D1 CNKSR1 PNMA5 MTSS2 TSGA10IP GGNBP2 UBAP1L RNF5 GPR39 TRIM40 CA12 MAN2C1 STAM NODAL EIF3M LRIG1 EVA1B GLIPR1L2 GABPB1 HPX RHOC
ARHGEF3 RASL11A GYS2 AKT2 ARPC5L RASL10A HRNR LSM8 SLC68A1 CCDC149 PCDHGA4 OR5AC2 SFTPA2 MFAP1 FKBP1B INTS1 HID1 DCUN1D3 CST3 ZNF475 TPCN2 CHRNA4 TMEM127 GTPBP3 GNPNAT1
GLRB PAX5 PRPS1L1 AP5M1 TLN1 SAMD7 SSC4D IRX4 TRAPPC3L PCYT1B HSCB HPN R3HDML FBLL1 NKX2-6 TEX51 IFT57 ITIH3 RMI2 EPB42 SLCO2A1 OR1A2 FKBP8 ALDH3A1 SCRIB
DEFB121 CBR3 FXYD1 FITM1 TPM3 RBKS BABAM2 OR10H3 CHMP2B LY6K STARD3 SYCE1 SRGAP2 CMTM2 NACC1 LSM4 ITSN2 ITGA2B NEDD9 SLC27A2 KHDC1L COL11A1 PXYLP1 WFDC9 TUSC3
HOGA1 RBM17 REST SLC24A1 ARHGEF15 CYTIP PREPL MAP3K4 ARHGEF26 SLITRK1 CDC45 UFD1 TLDC2 ACTN2 MIMS1 RNMT DYRK2 GUCY1A2 RBM28 OSBPL2 NR5A2 SLAMF8 CSNK2A2 USF1 CABP2
TRIM42 PHRF1 MATK OPTC NUP210L XRCC6 CTRL LARS2 TLCD3B PERP OCLN BLTP3B BNIP1 TTLL1 AMPD2 FOXA2 NGLY1 CNOT12 SCARF1 DPYSL3 PROCR VPS13D TRMT13 EBF4 TMC3
ST18 PRSS56 CACNG1 LRTM3 CD28 TAS1R2 IQCF6 CIITA PRRT1 SCD ENTPD5 BBOF1 SNX14 H1-6 GPR152 ACTG2 TXNRD2 IFNGR2 ITGA4 PDXDC1 MPV17L RDH13 JADE1 NOX1 CMKLR1
CEP170B KRT1 NXF2 PAX4 DAPK3 SLC51A AP1B1 PABPN1L HPD CYB5R4 GLB1L2 ETNK2 LHFPL3 MVB12B HSPE1 PDCD5 GARIN5B CNTRL RNASEH2B APBB2 RP1L1 ALDH2 TNFSF14 OR1D2 CHID1
SEC11A SCAMP5 LGALS7B SLC6A20 ZNF8 LGALS3 TCEAL1 PLA2G4B DPY30 SRP54 KIFC1 ABHD14B SERPIND1 DERA HNF1A SPINK8 TMEM248 ANO7 CTDNEP1 PDLIM1 SACK1E CLOCK MRPL19 CACFD1 TNIK
SPTSSA RTKN ZCCHC13 LMOD1 NUCKS1 CTF1 NDUFAB1 TUBA8 SLC25A5 VAV1 ZAP70 PDIA2 TBX22 SAMD13 SLC35C1 ZCCHC4 PSMB3 SLC27A5 UCK1 TBX15 OR6C6 C1QTNF5 PFKFB2 TIPE2 LTA4H
BIN1 PGAP6 MMP7 CCER2 USP2 DUSP28 POC1B-GALNT4 FES ZNF721 MED26 SMIM13 SRFBP1 MVP ALKBH6 PATE1 TAB1 PTGER3 BANK1 APOC2 OXLD1 CCDC137 SEC14L2 DEPTOR NKX2-8 APOBR
C1QTNF9B OR2V1 PIKFYVE GLT6D1 PLPBP MAP4K2 IP6K3 KNSTRN AGBL1 LASP1 PSMG1 LRCOL1 NXF3 GJA10 TM4SF1 MAN2B1 CASTOR2 DNAAF11 SPATA3 MPPED1 IRGQ LAX1 MUSK PRTN3 MRPS24
EXOSC6 GPRIN3 ROBO4 NUDT17 TNFAIP8 CDHR2 LY6G6F SPATA1 ELF5 DCHS1 CCNG1 CYP21A2 CAPN9 ARFGEF2 MUCL3 CCDC188 CHRNA5 SMYD2 LIME1 TBX6 TMEM131 MCAM DSG3 CLDN11 KRT7
SNAPIN GTF3C1 KATNIP EEF1AKMT4-ECE2 ACADM CLK4 CRK GPR101 MAOB RUMY4 GZMA MRPS31 CAVIN1 ABHD12B ANKRD42-DT FBN1 PUF60 GDF15 POP5 OR1N1 NMUR2 SENP1 SAMD5 EMC9 MROH6
OCIAD2 GJA3 PXDN CALY VPS8 ETNPPL SPMAP2 TRMT10A KMO ING5 FAM110D OXGR1 TBC1D16 BUB1B CCDC40 KRTAP5-11 COQ9 CIAPIN1 PLEKHG6 FGF13 NINJ2 CD6 ALDH8A1 ARL6IP4 OR4E2
ASPDH ZDHHC1 CACHD1 NFU1 OR4C46 GYG1 LAYN ETV6 DIABLO TNFRSF11B ACYP2 LHX9 GRSF1 NOTCH1 TNNC1 PNMA8A ERLEC1 POLR1D REL FBXO45 WDR53 HSPB7 SLC2A9 FREY1 PDYN
ACTA1 SLC39A12 DND1 SLC25A23 ARMCX2 PLA2G2A SLC38A10 KLHL31 COL15A1 OR52E5 SERPINA2 SLC25A53 YOD1 BPIFB3 UPF3B TYSND1 GPN2 DERL2 ST7L ATP6V0B TMEM237 RNF113A MSR1 TAC3 TNS1
B4GALT7 NAXD COX7C NEU2 IL25 FBN2 ERMAP ARHGAP30 SFT2D3 TADA1 TERT TRAK2 CLIC5 MUC5AC STRADB VPREB1 GREB1L FAM209B SLC35D2 KCTD2 METTL2B ATP5PD NDUFAF5 ESF1 SMIM33
H2AP MSTO1 ALKAL1 SUMO1 DGCR6L MAGEB2 ARMH2 WDFY3 ITGB7 DCAF11 TXNDC8 GAB3 CIB3 HSPB8 DCAF4L2 CTXN3 NINJ1 AMOTL2 AVL9 CCDC27 BEND7 SEC23B RNF26 NUMBL BAD
PLEKHB2 MTTP AGBL2 JMJD8 RBM8A TAMALIN SINHCAF ANGPTL1 BAZ2A KLK11 SPAM1 F7 MATR3 DCAKD DYRK4 KLHL5 TFCP2L1 SAPCD2 H2AL3 TRIM46 SLC35F6 KIF12 TLR5 HOXC10 CHPT1
FAH ADAMTSL1 ERICH6B GPR171 CD48 UNC13B HMMR NUDCD2 OR11L1 TMEM108 BICD1 SLC60A2 MATN4 CBY3 DUSP10 FAXC COL6A3 PACC1 ANKRD63 CDPF1 LALBA IL21R KIF26A GTSF1L CENPA
CD247 RILPL1 TAF7L TMPRSS9 JAKMIP3 JCAD SLFNL1 CFAP95 PES1 ACVRL1 RNF213 SETD4 MYOCD TRABD2B MEIG1 DDIT3 OR2A4 WDR46 TMSB10 MTPAP SCOC PAM16 GJA8 ITGB2 HSF5
ELOVL6 ZSWIM1 ICAM2 TMEM221 MORN3 PNRC1 CTTNBP2NL ZNF467 FCAMR GET4 KCNE4 GSR INSYN2A TUSC2 CYYR1 ZNF444 RNPEPL1 RADIL TRIM16 SLC35A2 RREB1 DNAI3 TCEAL9 IL1B SMOX
SMIM9 RIOX2 UTP11 LAMTOR1 CD44 STK40 OR56B4 FLNA SLITRK4 SYNPR POU4F3 RPL29 QNG1 DEPP1 ZFR BSN NDRG2 TARS2 KLF3 DNTT GP1BB GABRB1 GABRA4 SRP72 RCE1
OR8B12 TSSK4 SMPX AK5 CEACAM20 SYT3 CXCL9 KANSL1 DAAM2 SPCS3 TBC1D7 ART5 UGT2A2 CCDC70 NCKIPSD LIX1L IL5 ZG16 DHX35 POLD1 DQX1 FLOT1 AIMP2 NXNL1 FBXO36
RASL11B NT5M TSPAN18 OSBPL5 SIM2 MMP12 TM6SF1 TMPO NCBP3 CLDN14 JOSD1 STEAP3 FTL ZNF561 MEP1B OSBPL7 PTGES IFT81 KPNA2 STRN4 SCMH1 MAP6D1 TOB2 RAMAC NEIL2
ZFAND3 ODF2 SLC29A3 SLC7A11 GRAMD2B AVPR2 DCTPP1 TRIML1 DEPDC1 OR5M8 KLB RCAN1 AGTPBP1 IFNAR1 NAA35 MYO16 NOA1 PTH2 POLR2B AQP8 FADS6 DENND1C CLIP4 DHRS13 CERK
CRISPLD2 TRPC4 NECAB1 NMRK2 ADAM20 ARL10 RBM19 NXPE2 RBM44 GNB3 CEP112 ATAD5 RBFOX1 COMT GOLPH3L BAZ1B CFAP141 ZIC4 DDX60 RNASEL IRF6 KLHL41 MYH3 GPR17 ADM2
CETN2 CD81 SYK LIPT2 SLC6A18 KATNAL2 SMARCA1 SORCS2 ZCCHC9 SYT7 CBR4 LHFPL7 CLN3 ADAMTSL5 MYO5B CNOT7 NPRL3 FPGS VAC14 SH3PXD2B TP73 ANAPC15 GPSM3 KCNA10 DUS1L
ABCA12 FARP1 NAA30 CSF3R IRF1 ZNF513 TBC1D10B LGI3 PRSS41 UGT1A6 PRSS33 CFAP299 B3GNT4 FAM151B TMEM94 GABRR3 CIMIP7 ZKSCAN8 CRYGC BTAF1 SCARA3 C1QC LRRC55 SIK2 SARDH
TCF7L2 MUSTN1 ELF3 BPIFA1 EGF GALNT15 SLC35A3 SEPTIN11 NTRK2 ALOX12B DKK4 KRTAP11-1 LYPD5 GUK1 APOC3 CA14 ACTL6A FAT2 PFDN6 ZSWIM9 DHX33 UTS2 TBX5 GJD2 DEGS2
FOXJ3 KCNK7 CFAP69 NABP2 RABL2A RNF41 CELA2A SMCO3 CES5A MAP7D3 ANKS3 DNAAF8 CRTAC1 CBLN2 MEIOSIN DVL3 GATC MMRN2 TRIAP1 PCDH12 CCDC157 SF3A1 HLA-DOB H1-4 LCP2
ELL EXO1 SEMA3C LMCD1 WNT1 ABHD3 CLINT1 TYR BABAM1 GPR87 PEBP4 ACY3 RNF141 KDM5B WSB2 PANK3 ZBTB48 BTG2 PRNP TMEM26 RFT1 DCAF5 NRN1L RPL35 ATP6V1E1
FILIP1L SEPTIN12 CCDC24 GP6 MYO1F RGS3 LRRC18 KCTD8 FERMT3 ECSCR ANGPTL4 PRDM13 GMNN PHAF1 FUOM RRAGA RNF31 ISM1 PRLHR OR13J1 TIE1 IFNL2 HNMT AK2 ABCG8
RASSF1 NPHP4 WDR73 WNK4 ZNF395 SEMA6A EXOC3L4 CDIPT ITGB1BP2 SMCHD1 EDC3 HOXB9 NOSTRIN MROH2A PLEKHF2 TLE5 FGF14 COX16 COX4I2 RAB37 NKX3-2 P4HA3 GPAT3 SMIM3 NANOS3
ATG4A FAM171B URI1 MGST2 SPNS3 POMGNT2 ETS1 SFXN4 ZNF280B RTL8C TICRR CXCR3 LMNTD1 KANK4 HLCS PTPRCAP NANOS2 PYCR2 CLEC10A TIMP3 UQCR11 SEMA3A NCOA3 FEM1C FLAD1
KIF9 RHOT1 PRSS8 USP25 ISG15 LPCAT2 HILPDA SREBF2 ADAM2 PHTF1 ERGIC2 STAB2 CBL PELO TMEM59 CHRM4 OR2C1 SMIM32 NPAS4 GABRB2 DPY19L4 KCP TMEM54 GASK1B A3GALT2
PLCB2 RHBDD1 RNASE13 KLRC1 THAP1 ZER1 SPTLC3 LY6S KPNA6 TAS2R13 C1QTNF3 LYPLA1 BRMS1L ACTRT1 IFIT1B PGGHG PLEK2 CHRNB4 GUCY1A1 GALNT11 TXLNA ZNF541 SPINK14 BAK1 DEUP1
PDE4DIP LY6D SNED1 GNA13 STPG3 TEX13D SCARF2 ING3 ENDOG BCL2L1 TEX50 MAGEE2 CD2 PTGR2 CNOT10 PLA2G2E OR9Q1 RPL22 EPS8L1 FERD3L DSG2 KLHL26 CREBL2 CHGA CPM
INSYN2B RELT ZSCAN25 PNLIPRP2 GABPB2 VPS16 STMN3 KLK6 RAG1 IFTAP MIGA1 RRAS IL11 TMEM190 EPCIP AKAP10 SGK3 TACR1 DPEP3 TMEM210 NDUFAF1 OXTR LDLRAD4 SLC9C1 PRG2
RTL9 GRIA2 NIPSNAP3A TGDS ATP7B PTPN3 VAMP3 LHFPL1 CBLN1 DEFB130B TGFBR2 NUDT13 CBLN3 PGAP1 ADIG PHF10 TET3 SPATA32 KRT71 GLP1R CNGB1 SC5D DPYSL4 MIB2 CD109
NUPR1 RNASE12 CABP4 ZMYM3 CDK20 ZNF892 EMP1 PSMA7 SEL1L NKRF DBX2 LRPAP1 DRD1 SLC25A21 TMT1B LDHB MED27 LIN7B PMP2 RAMP3 INMT SLC8A1 SH2B3 VSIG4 GPN1
FADD PROC PPT1 ADRM1 TSEN54 MYPOP CDIP1 FBXL15 OVGP1 GNPDA1 SYVN1 DTNBP1 KDELR2 HS3ST3B1 SYCE3 PPM1N MGST3 SPPL2B DAPP1 LSM7 BSDC1 CDC42 IMPG1 TREML1 MOB1A
MTHFD2 DBH TMEM42 CRCP ASL ATP6V1G3 LRRC25 RAB13 MECOM IL13 IL16 ARHGAP9 FOXH1 TAFAZZIN GLYCTK DNLZ PACSIN3 CLPP EXT1 HSD3B7 PRRC2A OXSR1 KLRB1 DPP10 MINAR1
BPGM IMPA2 OC90 DMAP1 HTRA3 KCNRG RNF167 TMEM53 ARMH1 RAPGEFL1 MKI67 DIRAS1 LGALS1 SLC66A3 ELOF1 PPP1CB DCAF7 ZNF454 UBL4A SNX17 GRM4 EIF2B4 CCDC169-SOHLH2 COX6B2 SYCN
CTNNA3 TMEM63A EPHA6 SNX19 SPMIP7 TM7SF2 ZNF469 WFIKKN2 YBX2 FAM227A CBY1 JADE2 EVA1A PATE3 DPYSL5 CFAP57 EBNA1BP2 UBE2I TEX22 H1-8 RPL26 PXMP2 PLK5 CSF2RA RALYL
IP6K1 PERM1 CDHR5 CPNE2 CDK1 TIMM10 RIBC1 SMC1A C1QTNF6 FCN1 SNX1 CIAO2A SELENOP SCN11A RUFY4 DNAH1 SUV39H1 CASP6 SLC46A1 PHLDB3 MATCAP1 IGF2R HES6 PLOD1 FAM229A
TSSK3 TRIM6-TRIM34 MELTF COPZ1 LRIF1 TTLL10 YEATS2 SCIN TRAF4 GMDS CHRAC1 TAF9B PTGDR2 CALR3 DCAF10 OR8K5 ATG4C NELL1 ARHGEF7 GRB14 PRSS48 NLRP9 FSTL3 KCNH4 MYL3
FBXO39 BATF3 USP20 SGCE OSER1 GPX7 TLL2 PAX1 KHNYN SYSRN H2BC4 NME2 MINDY1 PRSS54 GPD1L MTX1 BSCL2 ASAP2 ATP2A2 CIB4 EML1 COX5B GPR45 HAVCR2 RETNLB
SCAF1 SAXO3 KCNK9 OR12D3 OR56A3 TESC WRNIP1 BRD10 ZNF44 EPPIN PRR16 UBE2V1 NFE2L1 SF3B1 MYL7 PCDHA6 CIMIP2B ZNF703 KCTD16 PIK3R6 SDR42E1 CHD1L FAM13A AMER2 GALM
ITIH1 C4A OR6C74 UFSP2 PDE11A MCC ARFGAP1 TUBGCP6 SCN1B SEC22B NKD1 STAM2 HOXD11 TINCR NCF4 IPCEF1 CAPZA1 OLFM1 TPBG KLHL30 ZNF780A DPP6 NCKAP5L TET1 ASGR2
SLX4IP MKKS BOLA3 KLF10 ITPRIPL1 GNG4 ZNF236 FCRLB PADI3 EIF4A3 NUCB1 EEIG1 MTUS2 NGFR TSTD1 CDCP2 CLPTM1 SLC25A15 MCUR1 TRIM15 SEMA4D ZFPM1 TIRAP SRPRA MEA1
EPS8 ZFP37 INO80 RPS15 FAM163B ZNF629 DIXDC1 RIGI CLEC2D GNG5B CYP4F12 ARFGAP3 PM20D1 ZNF322 FMO4 XKR5 CD8A ART4 POU2AF1 DEGS1 BCOR ITFG2 LDLRAD3 MUC16 CARMIL1
GEMIN8 CHCT1 SV2A FBXL2 PDLIM5 PIK3R1 SUPT20HL2 UNC13D CFAP44 AGTR2 HYKK TAX1BP1 RASGRP1 MORC2 NFAM1 SMIM38 LYRM7 ACAD10 C6orf89 STARD4 ZFYVE19 BGN KRT77 LTBP3 TBC1D24
SYNPO2 TEX14 MAP4K1 GPR173 TDRP IL17D SERPINA10 HTR4 FBXL16 NDUFB7 MFAP5 CC2D1A NSMAF PIR ZFP28 SLC25A37 FLYWCH2 APOA1 POMK HRK WDR17 MORN5 NDUFA8 ERN2 BIRC6
ABHD10 STOX2 GNAL SARS1 HLA-DOA UACA TLCD2 LPIN1 OR2D3 BCAN RASGEF1A CALHM1 FBLN7 SND1 DONSON STX6 NUBP2 C1QL3 CRYGN VPREB3 NDUFS5 ZNF474 MORF4L1 PLXNB3 ARL14
MARCHF1 FHL2 LCN12 SLC35E4 HBA2 ARFGEF3 RPS21 RAPGEF2 RCOR1 NKX1-2 MCM10 IL36G RGS12 ARL6IP5 SERPINA12 GIMAP5 MYCT1 PKN1 SEMA5A CCDC51 SDHB TEF TRIOBP RRS1 OR5M9
CAMK2N2 CHMP1B CMAS FSBP UTP14C AMOTL1 ACACA TADA2A PRND ZNF142 BCS1L TRIM37 DLGAP2 CERS6 LY96 NR3C1 CSNK1G2 ST8SIA6 TSSK1B USF2 RPL8 ARG2 ANO2 BMPR1A CAPN15
EFR3A NR2C1 MTUS1 TMEM119 CHCHD5 ADCK5 ZNF665 OR2T7 RPP21 CDADC1 MCPH1 TSPYL1 EVI5 ACP3 WDR11 FOXA1 SRMS ADGRL2 PSD4 ABCC10 TRPM4 BCL10 CALN1 NDUFA5 ASB15
AOC2 XYLB ETV3L STK36 WNT5B SLC51B PPP2R5B MRPS25 TMEM167A BEGAIN STRA8 ZXDC C8B ENOX2 CD96 EBI3 HSPBAP1 PPCS BRCC3 VPS53 RAB9B TLCD3A ATG10 MYMK AFF1
LEMD3 SERPINB7 LY75-CD302 MACROH2A2 TSC22D2 AKNA CHADL ALAS2 ALKBH7 UBE2H SULT6B1 INHA STK26 MYH13 PFKFB4 DXO WHR1 TTC4 ZBTB9 DNMT1 SYNE1 RNF38 ANKDD1A SEC13 SDSL
CUTA MEIOB SLC25A48 USP49 E4F1 PGP CD52 SULT1C4 SPINK2 HGFAC HRCT1 PKP1 ZBED4 MMS22L CNGA1 MLH3 FAM53C PLA2G15 NFE2L3 TINAG BUB1 SLIT3 CDC50A LETM1 CDC6

Link: https://jaspar.elixir.no/matrix/MA0494.2
